Organism: Homo sapiens
Source: miEAA, miRTarBase mature

microRNAs (4):
- hsa-miR-181a-5p
- hsa-miR-335-5p
- hsa-miR-128-3p
- hsa-miR-140-3p

microRNA set: ATP8A1
